Organism: Homo sapiens
Source: Probes & Drugs

Targets (3):
- LDHB (lactate dehydrogenase B): biochemical pActivity 7.57
- IDH1 (isocitrate dehydrogenase (NADP(+)) 1): biochemical pActivity 4.53
- LDHA (lactate dehydrogenase A): cellular pActivity 6.18

Compound: LDH-IN-1
